Organism: Mus musculus
Source: Alliance of Genome Resources curated wild-type expression
Aspect: anatomical structure

Genes expressed here (65):
- Abtb2 (ankyrin repeat and BTB domain containing 2): (TS23, RNA in situ) PMID:21267068
- Acsl4 (acyl-CoA synthetase long-chain family member 4): (TS23, RNA in situ) PMID:21267068
- Adgra3 (adhesion G protein-coupled receptor A3): (TS23, RNA in situ) PMID:21267068
- Aldh1a3 (aldehyde dehydrogenase family 1, subfamily A3): (TS23, RNA in situ) PMID:21267068
- Angptl1 (angiopoietin-like 1): (TS23, RNA in situ) PMID:21267068
- Atp2a1 (ATPase, Ca++ transporting, cardiac muscle, fast twitch 1): (TS23, RNA in situ) PMID:21267068
- Atp6v1b1 (ATPase, H+ transporting, lysosomal V1 subunit B1): (TS23, RNA in situ) PMID:21267068
- Atp8b2 (ATPase, class I, type 8B, member 2): (TS23, RNA in situ) PMID:21267068
- Bnip3 (BCL2/adenovirus E1B interacting protein 3): (TS23, RNA in situ) PMID:21267068
- Btbd3 (BTB domain containing 3): (TS23, RNA in situ) PMID:21267068
- Ca3 (carbonic anhydrase 3): (TS23, RNA in situ) PMID:21267068
- Ccn4 (cellular communication network factor 4): (TS23, RNA in situ) PMID:21267068
- Cnpy4 (canopy FGF signaling regulator 4): (TS22, RNA in situ) PMID:35504891
- Col1a1 (collagen, type I, alpha 1): (TS26, RNA in situ) PMID:10213384
- Col2a1 (collagen, type II, alpha 1): (TS20, RNA in situ) PMID:22708793
- Col8a1 (collagen, type VIII, alpha 1): (TS23, RNA in situ) PMID:21267068
- Cxxc4 (CXXC finger 4): (TS23, RNA in situ) PMID:21267068
- Dlx3 (distal-less homeobox 3): (TS22, knock-in reporter) PMID:24948010
- Dusp1 (dual specificity phosphatase 1): (TS23, RNA in situ) PMID:21267068
- Ebf1 (early B cell factor 1): (TS20, RNA in situ) PMID:15261831
- Ebf2 (early B cell factor 2): (TS20, RNA in situ) PMID:15261831
- Ebf3 (early B cell factor 3): (TS20, RNA in situ) PMID:15261831
- Egfr (epidermal growth factor receptor): (TS23, RNA in situ) PMID:21267068
- Fam167a (family with sequence similarity 167, member A): (TS23, RNA in situ) PMID:21267068
- Fbln2 (fibulin 2): (TS23, RNA in situ) PMID:21267068
- Fmod (fibromodulin): (TS23, RNA in situ) PMID:34150754
- Foxj3 (forkhead box J3): (TS20, RNA in situ) PMID:15366017
- Foxp1 (forkhead box P1): (TS23, RNA in situ) PMID:21267068
- Hand2 (heart and neural crest derivatives expressed 2): (TS24, RNA in situ) PMID:19932774
- Hspg2 (perlecan (heparan sulfate proteoglycan 2)): (TS23, immunohistochemistry) PMID:10579729
- Htra3 (HtrA serine peptidase 3): (TS23, RNA in situ) PMID:34150754
- Kank1 (KN motif and ankyrin repeat domains 1): (TS23, RNA in situ) PMID:21267068
- Kera (keratocan): (TS23, RNA in situ) PMID:34150754
- Lepr (leptin receptor): (TS24, RNA in situ) PMID:10711499
- Ltbp3 (latent transforming growth factor beta binding protein 3): (TS23, RNA in situ) PMID:21267068
- Meox2: (TS23, RNA in situ) PMID:21267068
- Mkks (McKusick-Kaufman syndrome): (TS21, knock-in reporter) PMID:16170314
- Mkx (mohawk homeobox): (TS20, RNA in situ) PMID:16824806
- Mmp17 (matrix metallopeptidase 17): (TS22, knock-in reporter) PMID:28926609
- Mmp9 (matrix metallopeptidase 9): (TS20, RNA in situ) PMID:8132709
- Myod1 (myogenic differentiation 1): (TS23, RNA in situ) PMID:21267068
- Nedd9 (neural precursor cell expressed, developmentally down-regulated gene 9): (TS23, RNA in situ) PMID:21267068
- Nell2 (NEL-like 2): (TS23, RNA in situ) PMID:21267068
- Pamr1 (peptidase domain containing associated with muscle regeneration 1): (TS23, RNA in situ) PMID:21267068
- Pdgfc (platelet-derived growth factor, C polypeptide): (TS23, RNA in situ) PMID:21267068
- Pgam2 (phosphoglycerate mutase 2): (TS23, RNA in situ) PMID:21267068
- Podn (podocan): (TS23, RNA in situ) PMID:21267068
- Pth1r (parathyroid hormone 1 receptor): (TS22, RNA in situ) PMID:10465785
- Rasl11b (RAS-like, family 11, member B): (TS23, RNA in situ) PMID:21267068
- Sall1 (spalt like transcription factor 1): (TS21, RNA in situ) PMID:11231076
- Slc35e3 (solute carrier family 35, member E3): (TS23, RNA in situ) PMID:21267068
- Slc40a1 (solute carrier family 40 (iron-regulated transporter), member 1): (TS23, RNA in situ) PMID:21267068
- Slitrk1 (SLIT and NTRK-like family, member 1): (TS23, RNA in situ) PMID:21267068
- Sox8 (SRY (sex determining region Y)-box 8): (TS23, RNA in situ) PMID:21267068
- Sox9 (SRY (sex determining region Y)-box 9): (TS20, RNA in situ) PMID:22708793
- Spry4 (sprouty RTK signaling antagonist 4): (TS23, RNA in situ) PMID:21267068
- Ssc5d (scavenger receptor cysteine rich family, 5 domains): (TS23, RNA in situ) PMID:34150754
- Thbd (thrombomodulin): (TS23, RNA in situ) PMID:21267068
- Thbs1 (thrombospondin 1): (TS23, RNA in situ) PMID:21267068
- Tnmd (tenomodulin): (TS23, RNA in situ) PMID:34150754
- Tox (thymocyte selection-associated high mobility group box): (TS23, RNA in situ) PMID:21267068
- Trps1 (transcriptional repressor GATA binding 1): (TS24, RNA in situ) PMID:14516672
- Vat1l (vesicle amine transport protein 1 like): (TS23, RNA in situ) PMID:21267068
- Zfp185 (zinc finger protein 185): (TS23, RNA in situ) PMID:34150754
- Zic5 (zinc finger protein of the cerebellum 5): (TS20, RNA in situ) PMID:11044622

Further genes annotated to more specific terms (131):
Traf3ip3, Tceal3, Fgf20, Spp1, Cpxm1, Synpo2l, Epha2, Runx3, Hoxa10, Igf1, Prrx1, Exo1, Mtcl1, Rtl3, Hs6st1, Cmklr1, Zdbf2, Gdf5, Smpx, Sema3a, Paral1, Mymx, Pkdcc, Myl3, Bmp4,
Fst, Itih5, Cd82, Adam12, Itgb1bp2, Bmp3, Fgfr1, Flnc, Gli1, Nrk, Sulf2, Myh4, Gata6, Cytl1, Papss2, Dcx, Gfy, Ralgps2, H19, Lpl, Myl1, Myf5, Rbm20, Mirg, Foxo1,
Hoxd11, Pdgfa, Ccn2, Bin1, Klhl31, Ptch1, Csrp3, Klhl40, Arsi, Thbs4, Mustn1, Lgr5, Obscn, Cited1, Ttn, Sulf1, Fgfr4, Hspb3, Col10a1, Lpar4, Ihh, Tnnc2, Ahsg, Lmod3, Ufsp1,
Fgf2, Chrnb1, Hoxd9, Runx2, Ano6, Hoxa11, Hipk3, Art1, Rpl10, Dipk2a, Ppm1l, Megf6, Bglap2, Foxa3, Ncam1, Myl4, Mospd1, Ofcc1, Chrdl1, Dync1i1, Popdc2, Tspan9, Phlda1, Nedd4l, Flnb,
Gas2, Macf1, Bglap, Wnt5a, Fgfr2, Hspb2, Klhl13, Tbc1d8, Brpf3, Esr1, Parm1, Fancc, Gpc1, Slc26a7, Pcsk6, Htra1, Spred2, Cxcl12, Dll1, Musk, Asb4, Pacs2, Krtap13-20, Zfp879, Bmp7,
Myh3, Myh7b, Kif1b, Gjd4, Pnma8b, Igdcc4

Structure: forearm mesenchyme
Identifier: EMAPA:17419
Parent terms: is a forelimb mesenchyme; part of forearm
Child terms with annotated genes: radius-ulna pre-cartilage condensation (19); radius-ulna cartilage condensation (16); radius cartilage condensation (31); ulna cartilage condensation (21); forearm rest of mesenchyme (81)
